Organism: Mus musculus
Source: Gene Ontology annotations
Aspect: cellular component
Evidence codes: IBA biological aspect of ancestor; IEA electronic annotation; ISO sequence orthology; ISS sequence or structural similarity

Genes annotated directly (5):
- Lin7b (lin-7 homolog B, crumbs cell polarity complex component): part of, IBA
- Lin7c (lin-7 homolog C, crumbs cell polarity complex component): part of, IBA; IEA; ISO
- Lin7a (lin-7 homolog A, crumbs cell polarity complex component): part of, IBA
- Dlg1 (discs large MAGUK scaffold protein 1): part of, IEA; ISO
- Mpp7 (membrane protein, palmitoylated 7 (MAGUK p55 subfamily member 7)): part of, ISS; ISO

GO term: MPP7-DLG1-LIN7 complex
A heterotrimeric protein complex formed by the association of MMP7, DLG1 and either LIN7A or LIN7C; regulates the stability and localization of DLG1 to cell junctions.
Identifier: GO:0097025
Parent terms: is a plasma membrane protein complex; part of adherens junction
